Organism: Homo sapiens
Source: ChEA3 tissue library, prostate
Content: genes co-expressed with the factor in samples of this tissue

Co-expressed genes (300):
CPLANE2, ZMYND12, ATXN7L2, FAAHP1, PPM1J, ANO7L1, TNNI3K, OSCP1, GFI1, RP4-635E18.9, TEKT2, SMIM1, RP5-1052I5.2, CCDC17, FAM167B, TFAP2E, EXTL1, GPATCH3, SPAG17, MMEL1, PARS2, CALML6, ANKRD13C-DT, TLCD4-RWDD3, PLPPR4,
CFAP276, GPX7, RHCE, GPR61, KIF17, PLA2G5, BEST4, CIROZ, RP11-58A11.2, RPS15AP10, FTH1P1, AKR7A3, KTI12, SVBP, C1QTNF12, SPATA1, ARMH1, BMP8A, IL23R, RP11-490K7.4, ZFP69B, DIRAS3, TEX38, TMIGD3, KCNA3,
FOXO6, RBP7, RP4-740C4.5, DIO1, CCDC163, ZSCAN20, TOE1, HCRTR1, ZFP69, ADORA3, DMBX1, SYT6, DYNLT4, TSSK3, CENPS-CORT, RAB42, GIPC2, CZIB, ELOCP19, ST3GAL3, AKR7L, RP11-767N6.2, ATG4C, ZNF683, COL24A1,
CD101, CCDC24, AMIGO1, EFCAB7, SLC45A1, CORT, DISP3, CYP4Z1, HES5, AC008759.1, RSPO1, CFAP57, TBX15, ST6GALNAC3, PERM1, EVA1B, TEX46, TAL1, KDF1, MUTYH, NPPA, TAFA3, FAM229A, GPR3, AUNIP,
UBL4B, ANKRD65, FAM110D, TP73, EPHX4, CYB561D1, C1orf216, DRAM2, LSM10, SLC66A1, BEND5, FNDC5, MIIP, UBXN10, TRIM45, PPIH, WNT4, PIGV, KCNA2, RP11-244H3.4, OXCT2, EXO5, C1orf50, RP11-486B10.4, DDX11L9,
ERICH3, RP5-864K19.6, ADPRS, AP4B1, PPIEL, WRAP73, TRAPPC3, SLC1A7, TMEM39B, PANK4, SLC30A2, MDS2, ZSWIM5, DCDC2B, PPCS, PITHD1, HMGCL, MCOLN2, BCL2L15, CLCNKA, MECR, KANK4, TRIT1, CHD5, AK5,
SYPL2, RWDD3, CD164L2, PLA2G2D, SLC25A34, TNFRSF8, HENMT1, SCNN1D, FAM43B, RNF220, LURAP1, XKR8, TAS1R3, BMP8B, GJA9, PTPN22, C1orf159, PEF1, ZBTB17, ZNF593, IL12RB2, LDLRAD2, FPGT, ATP6V0B, ADGRB2,
AGMAT, IFT25, PRDM16, MED18, C1orf174, ZNF215, LCK, MTMR9LP, MYCL, UBE2FP3, NFYC, KYAT3, CD58, IAPP, GABRD, YIPF1, NECAP2, CTRC, CASS4, LAMTOR5, TRMT13, ZBTB48, FCN3, C1QA, RP11-345P4.6,
ZNF684, C1orf162, CFL1P6, CSMD2, TMEM61, CAMTA1, PAFAH2, TRNAU1AP, FPGT-TNNI3K, FRRS1, SLC35E2A, MST1P2, RP5-1056L3.3, AKR7A2, TRIM62, DCLRE1B, MASP2, CASP9, VTCN1, GRIK3, HPDL, RER1, TNFRSF4, ANKRD34A, PDIK1L,
PLEKHN1, S1PR1, C1QC, CD2, GJA4, MMP23B, TMEM35B, ABCA4, C1orf210, E2F2, TMEM240, TNFRSF18, AC090154.1, CCDC28B, FHL3, SMIM12, MUL1, THAP3, FOXD2, RHBG, HTR1D, C1orf122, IGSF21, PHF13, IQCC,
RP11-570L14.1, PEX14, FUCA1, RHBDL2, PLA2G2F, MAGOH, DFFB, SPOCD1, DDX20, EPHA8, CFAP299, RPL11, ANKRD35, SLC22A15, CFAP144, CC2D1B, SNIP1, C1orf52, ST7L, SLC5A9, TTC4, IL22RA1, BDKRB1, DNAJC6, HSPE1P8,
INSL5, RP11-241F15.10, TMEM167B, TXNDC12, SLC2A7, SHISAL2A, FAM169BP, PPIE, ZMYM6, TMEM222, KCNAB2, UBE2J2, CYP2J2, CH17-60O17.11, IGHVII-44-2D, PSRC1, PODNL1, CTNNBIP1, ZYG11A, NUDT17, HAO2, RP11-465B22.3, WDR47, ERMAP, CNKSR1

Transcription factor: ZNF691 (zinc finger protein 691)
